Organism: Homo sapiens
Source: miEAA, miRWalk Organs mature

microRNAs (6):
- hsa-miR-106a-5p
- hsa-miR-181c-5p
- hsa-miR-20a-5p
- hsa-miR-21-5p
- hsa-miR-26a-5p
- hsa-miR-34a-5p

microRNA set: Stomach
